# muscle precursor cell

Organism: Danio rerio
Source: Alliance of Genome Resources curated wild-type expression
Aspect: zebrafish anatomy

Genes expressed here (4):
- dacha (dachshund a): (Pharyngula:Prim-25, RNA in situ) PMID:17276339; (Hatching:Long-pec, RNA in situ) PMID:17276339
- myf6 (myogenic factor 6): (Segmentation:14-19 somites, RNA in situ) PMID:18297736; (Pharyngula:Prim-5, RNA in situ) PMID:18297736
- myod1 (myogenic differentiation 1): (Segmentation:10-13 somites, RNA in situ) PMID:24466251; (Segmentation:10-13 somites, RNA in situ) PMID:27612508; 2 more
- pax3a (paired box 3a): (Pharyngula:Prim-25, RNA in situ) PMID:17276339; (Segmentation:5-9 somites, RNA in situ) PMID:19193870

Further genes annotated to more specific terms (1):
- asb11 (ankyrin repeat and SOCS box containing 11)

Identifier: ZFA:0009291
Synonyms: muscle precursor cells
Parent terms: is a anatomical entity; is a cell
Child terms with annotated genes: muscle stem cell (1)
